Organism: Homo sapiens
Source: DisGeNET, all sources
Class: Congenital Abnormality

Score 0.3 or more (1):
SHH

Score 0.1 to 0.3 (19):
- SIX3 (SIX homeobox 3)
- EVC (EvC ciliary complex subunit 1)
- FGF8 (fibroblast growth factor 8)
- FGFR1 (fibroblast growth factor receptor 1)
- GAS1 (growth arrest specific 1)
- GLI2 (GLI family zinc finger 2)
- NODAL (nodal growth differentiation factor)
- PTCH1 (patched 1)
- CRIPTO (cripto, EGF-CFC family member)
- TGIF1 (TGFB induced factor homeobox 1)
- ZIC2 (Zic family zinc finger 2)
- FOXH1 (forkhead box H1)
- DLL1 (delta like canonical Notch ligand 1)
- ANKRD11 (ankyrin repeat domain 11)
- CDON (cell adhesion associated, oncogene regulated)
- SUFU (SUFU negative regulator of hedgehog signaling)
- BCOR (BCL6 corepressor)
- DISP1 (dispatched RND transporter family member 1)
- EVC2 (EvC ciliary complex subunit 2)

Disease: SOLITARY MEDIAN MAXILLARY CENTRAL INCISOR
UMLS: C1840235
